# primary hyperaldosteronism

Organism: Xenopus tropicalis
Source: Alliance of Genome Resources disease annotations
Evidence codes: IEA electronic annotation

An adrenal gland hyperfunction disease that results in the overproduction of aldosterone by the adrenal glands.

Associated genes (8):
- cyp11b1 (cytochrome P450 family 11 subfamily B member 1): implicated via orthology, IEA based on CYP11B1 (Hsa), CYP11B2 (Hsa)
- crh.2 (corticotropin releasing hormone gene 2): implicated via orthology, IEA based on Crh (Rno)
- serpina1 (serpin peptidase inhibitor, clade A (alpha-1 antiproteinase, antitrypsin), member 1): marker via orthology, IEA based on Serpina1 (Rno)
- drd2 (dopamine receptor D2): implicated via orthology, IEA based on Drd2 (Mmu)
- cybb (cytochrome b-245, beta polypeptide): marker via orthology, IEA based on Cybb (Rno)
- crh (corticotropin releasing hormone): implicated via orthology, IEA based on Crh (Rno)
- nr3c1 (nuclear receptor subfamily 3 group C member 1): implicated via orthology, IEA based on Nr3c1 (Mmu)
- ren (renin): marker via orthology, IEA based on REN (Hsa)

Further genes annotated to more specific terms (10):
bsnd slc12a1 cacna1h kcnj1 kcnj5 nsmce3 clcn2 clcnka kdm1a armc5

Identifier: DOID:446
Synonyms: aldosteronism; hyperaldosteronism; primary aldosteronism
Parent terms: is a adrenal gland hyperfunction
Child terms with annotated genes: familial hyperaldosteronism (3); ACTH-independent macronodular adrenal hyperplasia (2); glucocorticoid-remediable aldosteronism (1); Bartter disease (5)
